Drug targets in DrugBank (Homo sapiens), drug, status and target genes

SO-101 (status not stated): HRH1
Tripelennamine (approved): HRH1
Triprolidine (approved): HRH1
Vapitadine (status not stated): HRH1
Azelastine (approved): HRH2, LTC4S, PLA2G1B, HRH1
Betazole (approved): HRH2
Cimetidine (approved): HRH2
Famotidine (approved): HRH2
HZT-501 (status not stated): HRH2
Histamine (approved): HRH2, HRH4, SLC18A2, HRH3, HRH1
Lavoltidine (status not stated): HRH2
Methantheline (approved): HRH2, CHRM2, CHRM3, CHRM1, CHRM4, CHRM5
Metiamide (experimental): HRH2
Niperotidine (experimental): HRH2
Nizatidine (approved): HRH2
Ranitidine (approved, withdrawn): HRH2, ACHE
Roxatidine acetate (experimental): HRH2
ABT-288 (status not stated): HRH3
Bavisant (status not stated): HRH3
Betahistine (approved): HRH3, HRH1
GSK-1004723 (status not stated): HRH3, HRH1
GSK-239512 (status not stated): HRH3
Irdabisant (status not stated): HRH3
JNJ-17216498 (status not stated): HRH3
JNJ-39220675 (status not stated): HRH3
MK-0249 (status not stated): HRH3
OBE101 (status not stated): HRH3, HRH1
S-38093 (status not stated): HRH3
SUVN-G3031 (status not stated): HRH3
Adriforant (status not stated): HRH4
Pheniramine (approved): HRH4, NR1I3, HRH1
REV131 (status not stated): HRH4
Toreforant (status not stated): HRH4
(1S,3R,4S,5S,7S)-4-{[2-(4-METHOXYPHENOXY)-2-METHYLPROPANOYL]AMINO}ADAMANTANE-1-CARBOXAMIDE (experimental): HSD11B1
(2R)-1-[(4-tert-butylphenyl)sulfonyl]-2-methyl-4-(4-nitrophenyl)piperazine (experimental): HSD11B1
(3,3-dimethylpiperidin-1-yl)(6-(3-fluoro-4-methylphenyl)pyridin-2-yl)methanone (experimental): HSD11B1
(5R)-2-[(2-Fluorophenyl)amino]-5-isopropyl-1,3-thiazol-4(5H)-one (experimental): HSD11B1
(5S)-2-(Cyclooctylamino)-5-methyl-5-propyl-1,3-thiazol-4(5H)-one (experimental): HSD11B1
(5S)-2-{[(1S)-1-(2-fluorophenyl)ethyl]amino}-5-methyl-5-(trifluoromethyl)-1,3-thiazol-4(5H)-one (experimental): HSD11B1
(5S)-2-{[(1S)-1-(4-Fluorophenyl)ethyl]amino}-5-(2-hydroxy-2-propanyl)-5-methyl-1,3-thiazol-4(5H)-one (experimental): HSD11B1
